phosphate ion transport
Candida tropicalis MYA-3404, Gene Ontology annotations

The directed movement of phosphate ions into, out of or within a cell, or between cells, by means of some agent such as a transporter or pore.

Identifier: GO:0006817
Parent terms: is a inorganic anion transport
Aspect: biological process
Evidence codes: IEA electronic annotation

Genes annotated directly (2):
- PHO84 (phosphate transporter): acts upstream of or within, IEA
- PHO89 (Pho89p): acts upstream of or within, IEA
